microRNA set: intracellular cyclic nucleotide activated cation channel activity
Species: Homo sapiens
Database: miEAA, miRPathDB GO Molecular function mature

microRNAs (2):
- hsa-miR-133b
- hsa-miR-133a-3p
